# PREB (prolactin regulatory element binding)

Organism: Homo sapiens
Source: ChEA3 tissue library, endocrine glands
Content: genes co-expressed with the factor in samples of this tissue

Co-expressed genes (300):
SLC25A11, GNG10, TMEM203, AP1AR, SEC24C, STARD7, SLC35B3, NRSN2, HDAC3, PDCL3, CHMP7, BRCC3, AGPAT1, ANXA2P2, GLI2, UBR7, NAA20, INTS13, PROSER1, CHMP5, GRSF1, MTX2, BRAT1, GIN1, TSFM,
NR1H2, ZBTB22, MAP2K5, DHX16, WDR37, PGRMC2, NFE2L1, MRPS27, SLC35A4, IARS2, PXN, CTBP1, MYT1, ACTR1A, ZNF449, RNF14, FGFBP3, FLOT1, CH507-9B2.1, RAB1A, ELMOD2, MYD88, PRMT6, CIAO1, RWDD4,
YWHAB, DNAJC11, GPAT4, RSAD1, GRK5, IGSF21, PPP6R1, USP5, NDST2, GDE1, TMEM14C, RGS19, CSK, DARS1, FUOM, XXYLT1, GMPSP1, SLC46A1, C6orf136, UTS2, PDAP1, CDC16, PYM1, SLC5A6, SDF4,
FZD9, MLX, CDIPT, ZNF48, AGL, GMPR2, GPS1, ARL1, ARPC5L, PYCR2, UBQLN2, RAB10, ME1, SLC35C1, GNB1, MLF2, NMRAL1, VAPB, KIAA0513, RAB28, BIN1, CBX1, NAGA, FBXW5, CCDC25,
CSNK1G2, RAC1, PAQR4, TMED9, PREP, TPGS2, DCTN1, AKT1, TMEM141, TMX2, UBE2J1, ATP13A1, SLC66A3, BOLA1, PSMD4, SLC25A46, TRUB1, ALKBH5, PSMD3, FARSA, RNPEP, HNRNPA1, SERPINB6, VPS26B, TCEAL8,
PEX5, RIN3, EMC2, CBX8, ENOX2, IFIH1, PARL, NHLRC4, FKBP1B, CBR1, PDXP, TOP1MT, DAG1, CHMP2B, IGIP, DUX4L9, SNRNP200, NF2, PRRC1, EIF3EP1, GSTA11P, DLD, RTF2, CAPNS1, PCYOX1L,
ITPA, REXO4, SORBS3, TRPV2, RTN4, KCTD17, NUDT12, F12, RNF187, RAC1P4, TNFRSF1A, RABIF, HTATSF1, NHSL3, SEC61A1, LMBRD2, SUCLG2, TMEM254, TSLIG3A, SH3GLB1, MAP2K1, CCDC92, PITRM1, CENPB, EID2,
THRA, ACTR2, PSMC3, CENPS, KCNK13, YWHAQ, SPR, ARFGAP3, CCDC87, CUEDC1, VMA22, TMEM250, FLOT2, ROR2, MCRS1, GIT1, SIRPA, MINK1, INPP1, CYFIP1, REPS2, RBM45, PSMD2, ABCC5, NRROS,
AP1B1, FCF1P2, MMUT, TFCP2, HDAC7, TM9SF2, RP4-539M6.19, SMARCB1, RP1-232L24.4, DNAJB2, DBNDD2, TUBGCP3, ADI1, TLNRD1, ANKRD52, OSTF1, KANSL3, DYNC1I2P1, P4HB, ARF3, HMGB1P3, PGM1, SS18, ATIC, PHF21A,
PRR14, MAPKAP1, FIG4, ARPC3P5, INSIG2, EEFSEC, HSP90B2P, C1GALT1C1, HADHA, PTPA, THEM6, ARHGEF11, SUMO1P3, EDEM2, GAA, METTL1, RP5-1028K7.3, PTGES3, SARAF, GEMIN7, CYB561, WWP1, TEX261, HIRIP3, YJU2,
SH3GL1, PICK1, ICMT, ADPRH, YWHAE, PGP, CYB5R1, METTL13, EXD2, LMBRD1, HNRNPA2B1, GNAI2, RIPK1, PEX12, MESP1, MFAP1, ACBD5, RFXAP, HGH1, RP4-641G12.4, LRRC47, LEPROT, CPLANE2, EPS15L1, DHX32,
PIP4K2B, NARS1, ZDHHC8, SMARCA1, TMEM106C, ABCD1P2, SART1, GCDH, ARSA, HNRNPA0, CDKN1B, WDR4, COPG1, INTS15, CHMP6, SRP68, HS6ST1, COQ8B, RECQL, MPND, MAEA, SRP9, MKS1, BCL7B, SEPHS1
